Transcription factor: ZNF789 (zinc finger protein 789)
Species: Homo sapiens
Database: ChEA3 tissue library, adipose
Content: genes co-expressed with the factor in samples of this tissue

Co-expressed genes (300):
ZNF431, ZNF662, CASP10, TRMT10B, ZFP14, RBM25, KLHL3, PRPF3, NKTR, NCBP3, PHACTR4, ZNF7, CEP95, POGZ, CEP126, SECISBP2, RBM28, ZMYM6, CEP112, STARD9, MDM4, GABPB2, DMTF1, CFLAR, DGKE,
PARP6, TARBP1, SETD4, ODF2L, OGA, MRTFB, MYO5C, ZNF875, SPEF2, ZSCAN30, NHSL2, GFOD2, ENOSF1, MPHOSPH8, DDX17, PER3, ZNF791, YPEL1, KLF8, EP400P1, SRRM1, GON4L, SENP7, DZANK1, N4BP2L2,
SCAND2P, CENATAC, ZNF514, CATSPER2, UACA, RNPC3, SHROOM4, ZNF224, NSRP1, MASP2, DOCK9, CYP4V2, EPB41L4A, CCDC191, ABCC9, OSGEP, PNISR, TAF8, SEPTIN7P2, CCDC186, NRIP2, TENM1, UBN2, TACC1, ZNF677,
NPIPB4, NR2C2, NUP214, NASP, FIGN, FOXJ3, POU2F1, ZNF273, NUP107, MOB3B, PROSER1, GOLGB1, KDM3B, ADAT2, AFF1, TCERG1, RNF115, ZNF347, FAM47E, SLC15A2, ZNF700, TCEANC2, SP1, ZNF621, SLTM,
ZNF326, ZNF558, EFHC1, OFD1, MYSM1, EEF2K, ZNF587, RBMS2, MSS51, ZNF33A, CEP135, USP48, ZC3H8, CNTNAP3, PNN, ZMAT1, GOLGA6L5P, GPATCH8, ARID4A, ITSN2, LAMA3, ALPK1, SCAI, PLEKHH2, SMARCA2,
LTO1, FNBP4, DRC8, PCM1, ZGRF1, RBM26, DYNC2I1, THUMPD1, PPP1R9A, RSRC2, ABI2, TFDP2, DSC2, GATAD2B, PPP1R3E, ITSN1, MTUS1, PTK2, TRIM52, ELK4, CNTRL, ATF7IP2, ARHGAP21, MAP7D3, DDX46,
DNM3, KLHL6, HERC2P9, KLHDC1, CNTNAP3B, SEC31B, ANKRD36B, RABL2A, ZDHHC21, KDM3A, MARF1, AFDN, SYNRG, PRR3, CWF19L2, CAPS2, RBBP6, ZNF519, NRDE2, RRN3P1, RPAIN, CCDC66, C2CD2, FBXL20, COPS7B,
LRRC8C, TNRC6A, RBM5, GOLGA6L9, LUC7L, MAPKAPK5, DNAL1, GATAD1, GIT2, MYO18A, SLC6A16, ZNF585B, YTHDC2, NCOA1, DICER1, USP13, ZNF736, ZNF493, ARHGEF9, ERICH1, ANKHD1-EIF4EBP3, KANSL3, TENT4A, NR5A2, WDFY2,
PHF21A, USP4, EPB41L2, CYB5R5, PPP1R12B, ZNF280D, ZNF439, ZKSCAN8, ZNF160, ANGEL2, LUC7L3, KIAA1671, TRIM66, ZNF440, TPR, ELMO1, PREX2, SEMA6A, PTGR2, HYKK, TMC7, KDM7A, SRSF4, GPRASP1, ALG13,
EBF1, MLLT10, TSSK4, TRPV1, AP000347.2, LY6G5B, NSD3, CCDC125, PABIR3, KANSL1L, KATNAL2, TJP1, SLFN12L, NPHP3, KIAA1217, SYNJ1, GAB3, MPV17L, SCN11A, ATG14, ERG, AGO4, NPIPB5, ABLIM1, SMYD4,
LUC7L2, RPGR, EFCAB14, CCDC158, HPS4, SFSWAP, ECHDC2, GABRE, HYPK, C6orf141, IFT54, PIGL, FAM117B, STAG3, CARD8, PPWD1, SMAD2, CCDC14, SGK3, PECAM1, UBAP1L, AQP7, L3MBTL1, GGA2, AGO3,
ZC3H13, BRWD3, ZNF704, SOX5, BOD1L1, WHAMMP2, STAG3L3, LAS1L, CLASP2, ZNF554, HELB, PAAF1, FAM241A, TRAF5, TYW5, SASH1, GOLGA8R, SRSF11, TTC17, SREK1, OLA1P3, KLF3, RPS6KA5, IKBKB, NEK3
